Compound: WAY-385629
Species: Homo sapiens
Database: Probes & Drugs

Targets (5):
- FFP: biochemical pActivity 4.4
- ALDH1A1 (aldehyde dehydrogenase 1 family member A1): biochemical pActivity 4.5
- GAA (alpha glucosidase): biochemical pActivity 4.3
- MAPT (microtubule associated protein tau): biochemical pActivity 4.85
- TGR: biochemical pActivity 4.65
